Thickened tibial cortex
Homo sapiens, Human Phenotype Ontology gene annotations

Abnormally increased thicknes of the cortical layer of the tibia.

Identifier: HP:6000809
Synonyms: Thickened cortex of the tibia
Parent terms: is a Thickened cortex of long bones; is a Abnormal tibia morphology

Genes with this phenotype in their diseases (1):
- COL1A1 (collagen type I alpha 1 chain): Caffey disease (OMIM:114000)
